Organism: Mus musculus
Source: Enrichr library Allen Brain Atlas
Set type: genes expressed above or below the brain average in a brain structure
Resource: http://www.brain-map.org/

Up-regulated or higher (301):
Fancg, Ush1c, Ppp1r3f, Myrip, KIAA0101, Fbxo42, Evx2, Cyld, Rbm15b, Ucp3, Edn3, Cul7, Fcrl5, LOC102723545, Gtf2h2, Cnot4, Efhd2, ZNF395, Rasal3, Sack1h, Acap1, Cldn9, Aga, Zmynd15, Mcm4,
Hmbs, Garin5a, Grb7, Hnrnpf, G2e3, Wdr74, Synpo2l, Tmod4, Lins1, Ager, Hsd17b14, MORC2, Fam124a, Slc30a4, Mrpl58, Prkcsh, Igsf6, Fgr, Rorb, Ankrd16, Rdh12, Mbd2, Bag4, Iho1, Spz1,
Cngb3, Mgat2, Srp68, Dnajb8, Nudt14, Rab9, Alg6, Rnf38, ZNF623, Cd19, E2f7, Anks3, Ppm1g, St6galnac4, Clec1a, Hint2, Hnrnpul2, Ankrd26, Yju2, Fgl1, Polr3d, F11r, Cubn, Sync, Tmpo,
Ptrh2, Sgsm3, Anapc13, Pakap, Enpp2, Rccd1, Jmjd4, Terf1, Phf8, Slpi, Capn5, Pdgfa, Vps52, Eid3, Rpusd1, Sars2, Fbf1, Msh4, Arl5c, Pcif1, Pold2, Nfatc4, Muc5b, COMMD3-BMI1, Slc68a1,
Tex10, Mip, Cyb561d1, Hook2, Rab5c, Zbtb34, Ankrd61, Extl1, Ttll1, Crb2, Aknad1, Ywhaz, Commd4, Gca, Samd4b, Pik3r4, Cyp24a1, B2m, F7, Zfp830, Tslp, Hoxa3, C4ORF26, Efl1, Hat1,
Ercc4, Pds5b, Ccnt1, Ddx60, Astl, Cd300ld, Cst5, Kcnj1, Dolpp1, P2rx1, Rhbg, Ehbp1, Septin1, Tbrg1, Nectin3, Med1, C19ORF67, Slc4a11, Pdgfd, C10ORF62, Ambp, Trem2, Bmp4, Clic5, Nme3,
Rassf2, Got1l1, Tyw2, Trmt61a, Fgd2, Fat1, Hoxb2, Ctnnd2, Cd72, Zfp628, Dhrs3, Or5a1, Asb15, Nr1i3, Polr2k, Snai2, Cnfn, Agmat, Naa16, Dynlt4, Drc10, Taf6, Arl15, Dut, Pcdhb4,
Wwp2, Mep1a, Itga2b, Parp3, Lyzl1, Lpp, Asxl3, S100a9, Aipl1, Srpra, Smndc1, Slco4c1, Adora2b, Hcrtr2, Serpinb13, Commd10, Disc1, Tcof1, Dio2, Wdr12, Tapbp, Rnf138, Zfp879, Tctn2, Pag1,
Pitx3, Vkorc1l1, Cnot1, C17ORF49, Adgrl2, Slc34a2, Eps8l1, Cd180, Dnajc21, Tmem131l, Dpep3, Pigk, Vezf1, Gng10, Ccl5, Mindy4, Hnf1a, Gcc2, Rars2, Wrap53, Gmnn, Ndst2, Rnf146, ZNF606, Irgc,
Pstk, Afap1l1, Adh5, Usp10, Tcea3, Dmc1, Stat5b, Pik3r5, Cdc14a, Pias4, Cpb2, Slc39a1, Myct1, Casp3, Ssr4, Acsl4, Egfl8, Letm2, Casq1, Cdc14b, Pcdha6, Zfp697, Leng9, Psen2, Zfp410,
Sox18, Ssrp1, Ppp1r3c, Myo3b, Ilkap, Tril, Trim45, Rhbdl3, Tlx2, Nos3, Dus1l, Slco4a1, Clps, Mixl1, Ppm1k, Drc4, Crybb1, Lcn10, Cnr2, Tspan17, Spaca4, Snrnp35, Snx18, Wdr33, Tal2,
PIH1D3, Extl3, Rhbdf1, Casc3, Pigz, Lrrc57, Rnaseh1, Mrm3, Pkdrej, Abcc9, Yy1, Abcb11, Mxd4, C15ORF52, Gsdma, C4ORF33, Gipr, Lgals12, Glis1, Dkk2, Rabif, Nol3, Neil2, Lrwd1, Gngt1,
Paox

Down-regulated or lower (300):
Nme8, Esco2, Rpn2, Aqp7, Cacybp, Lztfl1, Slc37a2, Aifm1, Sema4d, Ltbp1, Lonp2, Dpt, Aldh3b1, Prkn, Manba, Apbb1, Rab3il1, Stk33, Ampd3, Sema6d, Vwde, Lilrb4a, Palb2, Phax, B3gnt5,
Or51s1, Or52b2, Amy2b, Ppp2r5d, Tcf12, Iqcf1, Usp54, Hmga1, Atp10a, C11ORF74, Cldn10, LOC730159, Jun, Mapk6, Fbxo28, Tomm20, Apeh, C1ORF52, Rab20, Pbld1, Tmem190, Mapre3, Jam3, Cblif, Fkbp9,
Rab9b, Rps24, Ptges3l, Map3k1, Rab11a, Sidt2, Tmbim1, STRA13, Trmu, Phf20, Rarres2, Cmpk2, Rps15a, Slc7a13, Slc35e1, Adam11, Mkrn2, Nup58, Utf1, Btbd1, Aldh1a2, Nek1, Gabra2, Popdc1, Gnb3,
Snx4, Aspa, Olig1, Gabrg1, Tmprss6, Tsr2, C2ORF57, Tmem80, Vps50, Rnf170, Pla2g12a, Gpr156, Ss18l2, Map3k8, Slc13a3, Eppin, Gfus, C1ORF50, Lipc, C17ORF89, Gmps, Trim31, KIAA1217, Nsun4, Sh3tc2,
Haus1, Lpar6, Ly6g6d, Rai1, Rnaseh2c, Il36g, Stard9, Atp1a4, Slc7a6, Gjb6, Grk2, Cryba2, Rps11, Slc25a15, Liph, Sectm1b, S100a16, Hadhb, Hes7, Cdh24, Unc5b, Rnf133, Ahcy, Nfib, Dera,
Slc38a4, Trim68, Masp2, Ms4a7, Dclk2, Atic, Surf6, Cenpn, Pheta2, Wdr31, Lag3, ZNF726, Tspan2, Gpat2, Ca2, Srebf1, Acyp1, Tafa4, Snrk, Usp9x, Rai14, Hfe, Txnrd1, Olfml1, Mgst2,
Pla2r1, Ap2a1, Prr18, Brf2, Sec24a, Lgals3bp, Edn1, Cox16, Caprin2, Gsn, Zcchc17, Kirrel2, Six3, Crygs, Mog, Chat, Fam185a, Pgk2, Lingo4, Spesp1, Or1m1, Frat1, Gsto1, Tmem163, Cma1,
Id3, MAGEA11, Amtn, Aldh18a1, Qrsl1, Zfp560, Rpl4, Gria4, Mcm8, C19ORF38, Cnst, Lamp2, Cep63, Igf2bp1, Zfp551, Zdhhc12, Rpl19, Zfp692, Pacs2, Abca2, Gp2, Ppp1r3b, Mro, Tob2, Gatm,
Or6s1, FAM127A, Taf9b, Cacna1g, Krtdap, Rasgrp3, Actn2, Il1r2, Zfp69, P3h2, Tmx3, Clpb, Smarcd3, Zfp30, Mtrr, Stx2, LOC100505767, Sord, Nipal1, Rhbdd2, C3ORF17, Prkag3, Orai1, Ucn, Isyna1,
Bsg, Ckap2l, CYP4F8, Fibp, Rwdd4a, Yod1, Map3k15, Zbtb41, Nt5c3, Thsd7b, Tespa1, Anxa4, Ninj1, Scn7a, Rpe65, Dynlt3, Stk36, Rapgef6, Acss2, Mad1l1, KIAA0040, Dnajc18, Pde6b, Evi2a, Tmod2,
Lgals2, Or10v1, Csrp1, Ift70b, Pias2, Elovl6, Cflar, Aig1, Pgf, Zfp800, Krt81, Gpha2, Zcrb1, Fchsd2, Itgb1, Ccn5, Eef1akmt2, Atp2c1, Adamts6, Auh, Hs6st2, Rit2, Sdhaf3, Dpysl5, Chchd1,
Cmtm8, Kcne3, Trim56, Ctrc, Pign, Tmprss11f, Nars2, Ankrd22, Dpysl3, Zfp90, Vwce, Sult2b1, Atp13a4, Sntb1, Tbc1d16, Fgf16, Tagln2, Ctrl, Fgf14, Tead1, Acrv1, Glra2, Fermt3, Cfd, Tor1b

Gene set: Gustatory areas, layer 1
